P12978
Homo sapiens, Harmonizome dataset Virus MINT Protein-Viral Protein Interactions

viral protein derived from Epstein-Barr virus (strain B95-8) (Virus MINT)

Set type: viral protein
Association: protein-viral protein associations from curated protein interaction studies
Measurement: association by literature curation

Genes (16):
- BLNK (B cell linker)
- CBX3 (chromobox 3)
- CD46 (CD46 molecule)
- CD5L (CD5 molecule like)
- DYNLL1 (dynein light chain LC8-type 1)
- EFEMP2 (EGF-like fibulin extracellular matrix protein 2)
- FBLN5 (fibulin 5)
- FCHSD1 (FCH and double SH3 domains 1)
- GCA (grancalcin)
- KRT36 (keratin 36)
- PSMA3 (proteasome 20S subunit alpha 3)
- RCBTB1 (RCC1 and BTB domain containing protein 1)
- SH3GLB1 (SH3 domain containing GRB2 like, endophilin B1)
- SRI (sorcin)
- TLE5 (TLE family member 5, transcriptional modulator)
- ZMYND11 (zinc finger MYND-type containing 11)
